Regulator (lncRNA or gene): TGFB1 (transforming growth factor beta 1)
Species: Homo sapiens
Database: LncTarD

Positively regulated targets (10):
- AK056155: Loeys-Dietz syndrome, PI3K/AKT signaling pathway(+); PMID 26617788
- TUG1 (taurine up-regulated 1): Osteosarcoma, ceRNA(miR-143-5p), cell metastasis(+);angiogenesis(+);cell proliferation(+); Colorectal cancer, transcriptional regulation, cell migration(+); PMID 30911001, 31988275
- LNCRNA-ATB (lncRNA activated by TGF-beta): Papillary thyroid carcinoma, cell migration(+);cell invasion(+); Gastric cancer, cell invasion(+);cell metastasis(+);prognosis(-); Renal cell carcinoma, cell migration(+);cell invasion(+);cell proliferation(+);apoptosis process(-);epithelial to mesenchymal transition(+); PMID 30042377, 25986864, 26848077
- HOTAIR (HOX transcript antisense RNA): Cancer, epithelial to mesenchymal transition(+);cell stemness(+); Breast cancer, cell stemness(+);epithelial to mesenchymal transition(+); PMID 24022994
- LINC00115 (long independently transcribed non-coding RNA 115): Malignant glioma, tumorigenesis(+);self-renewal(+); PMID 31599491
- GRASLND (glycosaminoglycan regulatory associated long non-coding RNA): Gastric cancer, cell proliferation(+);cell metastasis(+);angiogenesis(+); PMID 34583752
- lncRNA®\ATB: Malignant glioma, interact with protein, cell invasion(+);cell migration(+); PMID 31140621
- ZEB2-AS1 (ZEB2 antisense RNA 1): Urinary bladder cancer, cell invasion(+);epithelial to mesenchymal transition(+); PMID 26152796
- MALAT1 (metastasis associated lung adenocarcinoma transcript 1): Nasopharynx carcinoma, cell growth(-);cell migration(-); Urinary bladder cancer, cell metastasis(+);epithelial to mesenchymal transition(+); Ovarian cancer, cell proliferation(+);cell invasion(+); Osteosarcoma, cell metastasis(+); PMID 29710466, 24449823, 27565324, 28388584
- UCA1 (urothelial cancer associated 1): Gastric cancer, cell invasion(+);cell migration(+); PMID 28075173

Negatively regulated targets (1):
- TUSC7 (tumor suppressor candidate 7): Cervical squamous cell carcinoma, cell migration(-); PMID 31774069

Targets, other relation (1):
- MIR155HG (MIR155 host gene): Laryngeal squamous cell carcinoma, interact with protein, epithelial to mesenchymal transition(+);cancer progression(+); PMID 31081043
